# hsa04610 Complement and coagulation cascades

Organism: Homo sapiens
Source: miEAA, miRWalk Pathways mature

microRNAs (51):
hsa-let-7a-5p, hsa-let-7b-5p, hsa-miR-1-3p, hsa-miR-101-3p, hsa-miR-10a-5p, hsa-miR-122-5p, hsa-miR-124-3p, hsa-miR-128-3p, hsa-miR-130b-3p, hsa-miR-132-3p, hsa-miR-138-5p, hsa-miR-142-3p, hsa-miR-143-3p, hsa-miR-144-3p, hsa-miR-145-5p, hsa-miR-146a-5p, hsa-miR-155-5p, hsa-miR-16-5p, hsa-miR-181a-5p, hsa-miR-183-5p, hsa-miR-186-5p, hsa-miR-192-5p, hsa-miR-193b-3p, hsa-miR-19b-3p, hsa-miR-204-5p,
hsa-miR-21-5p, hsa-miR-215-5p, hsa-miR-23b-3p, hsa-miR-26b-5p, hsa-miR-29a-3p, hsa-miR-29b-3p, hsa-miR-29c-3p, hsa-miR-301a-3p, hsa-miR-30c-5p, hsa-miR-335-5p, hsa-miR-340-5p, hsa-miR-361-5p, hsa-miR-375-3p, hsa-miR-409-3p, hsa-miR-421, hsa-miR-520b-3p, hsa-miR-520e-3p, hsa-miR-548b-3p, hsa-miR-652-3p, hsa-miR-7-5p, hsa-miR-877-3p, hsa-miR-9-5p, hsa-miR-92a-3p, hsa-miR-93-5p, hsa-miR-98-5p,
hsa-miR-99a-5p
